15-hydroxyprostaglandin dehydrogenase (NAD+) activity
Gallus gallus, Gene Ontology annotations

Catalysis of the reaction: (5Z,13E)-(15S)-11-alpha,15-dihydroxy-9-oxoprost-13-enoate + NAD+ = (5Z,13E)-11-alpha-hydroxy-9,15-dioxoprost-13-enoate + NADH + H+.

Identifier: GO:0016404
Parent terms: is a oxidoreductase activity, acting on the CH-OH group of donors, NAD or NADP as acceptor
Aspect: molecular function
Evidence codes: IEA electronic annotation

Genes annotated directly (1):
- HPGD (hydroxyprostaglandin dehydrogenase 15-(NAD)): enables, IEA
